# histidine ammonia-lyase activity

Organism: Xenopus laevis
Source: Gene Ontology annotations
Aspect: molecular function
Evidence codes: IEA electronic annotation

Catalysis of the reaction: L-histidine = trans-urocanate + NH4+.

Genes annotated directly (3):
- hal.2.L (histidine ammonia-lyase, gene 2 L homeolog): enables, IEA
- hal.2.S (histidine ammonia-lyase, gene 2 S homeolog): enables, IEA
- hal.L (histidine ammonia-lyase, gene 1 L homeolog): enables, IEA

Identifier: GO:0004397
Parent terms: is a ammonia-lyase activity
